Gene list: TUR
Species: Homo sapiens
Database: Harmonizome dataset Sanger Dependency Map Cancer Cell Line Proteomics
Link: https://cellmodelpassports.sanger.ac.uk/passports/SIDM01205
Set type: cell line
Association: gene-cell line associations by differential expression of genes across cell lines
Measurement: protein expression by mass spectrometry

Higher abundance (97):
- ARF4 (ARF GTPase 4)
- CWC22 (CWC22 spliceosome associated protein)
- USP8 (ubiquitin specific peptidase 8)
- SETMAR (SET and mariner transposase domain methyltransferase)
- TNPO3 (transportin 3)
- DHCR24 (24-dehydrocholesterol reductase)
- EIF4A1 (eukaryotic translation initiation factor 4A1)
- HAT1 (histone acetyltransferase 1)
- PIK3C3 (phosphatidylinositol 3-kinase catalytic subunit type 3)
- BMP2K (BMP2 inducible kinase)
- PER1 (period circadian regulator 1)
- ARL8B (ARF like GTPase 8B)
- DRG1 (developmentally regulated GTP binding protein 1)
- GLB1 (galactosidase beta 1)
- SLC25A12 (solute carrier family 25 member 12)
- DYNC2H1 (dynein cytoplasmic 2 heavy chain 1)
- CUL4A (cullin 4A)
- FKBP11 (FKBP prolyl isomerase 11)
- NUSAP1 (nucleolar and spindle associated protein 1)
- MED1 (mediator complex subunit 1)
- MAPKAPK5 (MAPK activated protein kinase 5)
- RTTN (rotatin)
- SRPK1 (SRSF protein kinase 1)
- ESD (esterase D)
- KCP (kielin cysteine rich BMP regulator)
- PSMD12 (proteasome 26S subunit, non-ATPase 12)
- VPS37C (VPS37C subunit of ESCRT-I)
- TMEM97 (transmembrane protein 97)
- CIITA (class II major histocompatibility complex transactivator)
- GLO1 (glyoxalase I)
- GALK2 (galactokinase 2)
- PFKM (phosphofructokinase, muscle)
- FKBP5 (FKBP prolyl isomerase 5)
- RPL15 (ribosomal protein L15)
- HAUS1 (HAUS augmin like complex subunit 1)
- RPL3 (ribosomal protein L3)
- RPL13A (ribosomal protein L13a)
- RAB8B (RAB8B, member RAS oncogene family)
- RPL4 (ribosomal protein L4)
- PCYOX1L (prenylcysteine oxidase 1 like)
- CAB39 (calcium binding protein 39)
- GNL3L (G protein nucleolar 3 like)
- CTSG (cathepsin G)
- CDC27 (cell division cycle 27)
- XPO5 (exportin 5)
- GPR179 (G protein-coupled receptor 179)
- COCH (cochlin)
- HOXC10 (homeobox C10)
- CDK18 (cyclin dependent kinase 18)
- CAT (catalase)
- CLEC2B (C-type lectin domain family 2 member B)
- NUP160 (nucleoporin 160)
- PSMG1 (proteasome assembly chaperone 1)
- RAB27A (RAB27A, member RAS oncogene family)
- MARS2 (methionyl-tRNA synthetase 2, mitochondrial)
- PDK1 (pyruvate dehydrogenase kinase 1)
- CACNA1B (calcium voltage-gated channel subunit alpha1 B)
- MBNL1 (muscleblind like splicing regulator 1)
- TUBA4B (tubulin alpha 4b)
- AP1G1 (adaptor related protein complex 1 subunit gamma 1)
- RNH1 (ribonuclease/angiogenin inhibitor 1)
- RPS15A (ribosomal protein S15a)
- MAN2B1 (mannosidase alpha class 2B member 1)
- RPS16 (ribosomal protein S16)
- GTF2E1 (general transcription factor IIE subunit 1)
- PRKACA (protein kinase cAMP-activated catalytic subunit alpha)
- DCUN1D5 (defective in cullin neddylation 1 domain containing 5)
- RPS9 (ribosomal protein S9)
- DEF6 (DEF6 guanine nucleotide exchange factor)
- ISLR2 (immunoglobulin superfamily containing leucine rich repeat 2)
- KCNAB2 (potassium voltage-gated channel subfamily A regulatory beta subunit 2)
- RPL18A (ribosomal protein L18a)
- ARAP1 (ArfGAP with RhoGAP domain, ankyrin repeat and PH domain 1)
- SACM1L (SAC1 like phosphatidylinositide phosphatase)
- TWF2 (twinfilin actin binding protein 2)
- RPS3 (ribosomal protein S3)
- TMEM126A (transmembrane protein 126A)
- RPL6 (ribosomal protein L6)
- ADISSP (adipose secreted signaling protein)
- PPCS (phosphopantothenoylcysteine synthetase)
- MYLK (myosin light chain kinase)
- ARHGEF34P (Rho guanine nucleotide exchange factor 34, pseudogene)
- EML6 (EMAP like 6)
- PSMD3 (proteasome 26S subunit, non-ATPase 3)
- GPKOW (G-patch domain and KOW motifs)
- SKIC8 (SKI8 subunit of superkiller complex)
- CAPG (capping actin protein, gelsolin like)
- MPHOSPH8 (M-phase phosphoprotein 8)
- TMEM33 (transmembrane protein 33)
- STAG2 (STAG2 cohesin complex component)
- TEX10 (testis expressed 10)
- HEXA (hexosaminidase subunit alpha)
- MAPK14 (mitogen-activated protein kinase 14)
- NSA2 (NSA2 ribosome biogenesis factor)
- SPG21 (SPG21 abhydrolase domain containing, maspardin)
- FAH (fumarylacetoacetate hydrolase)
- XPO1 (exportin 1)

Lower abundance (100):
ABAT, AKAP8, ANKH, ANKLE2, ANKS6, ARFGAP1, ARMCX2, BAD, BPTF, BRK1, C19orf47, C8orf82, CCDC47, CCDC90B, COPS7A, COX19, COX5A, CRACR2B, CTCF, DAXX, DST, DTYMK, EMC8, FAF2, GADD45GIP1,
GNB1, GRSF1, HNF1A, HNRNPA2B1, HNRNPAB, HNRNPH1, HNRNPH2, HNRNPH3, HSP90AB2P, HTRA2, KTN1, LIPH, LOC102724978, LOC105374084, LYRM7, MATR3, MEAF6, MED29, MFF, MPHOSPH6, MRPL12, MRPL43, MRPS11, MRPS23, MRPS28,
MRPS35, MRRF, MTFR1, NDUFA5, NDUFB10, NIT1, NR3C1, NRAS, NRCAM, NUCB1, NUP214, OPTN, OS9, PALS2, PEX3, PLAG1, PPP1R12A, PTCD1, PTDSS2, RAB27B, RABGAP1, RBM14, RBM34, RCN1, RPL36AL,
RPLP1, RWDD1, SERPINB6, SF3B4, SLAIN2, SLIRP, SMG5, SNW1, SPRYD4, SRSF3, STX17, STX5, SYTL1, TOMM22, TOMM5, TTC22, UFM1, UFSP2, UQCRB, USP39, VDAC1, WFIKKN2, YLPM1, YRDC, ZC3H13
